# Kallmann syndrome

Organism: Danio rerio
Source: Alliance of Genome Resources disease annotations
Evidence codes: IEA electronic annotation

A hypogonadotropic hypogonadism with a defective sense of smell (anosmia or hyposmia).

Associated genes (8):
- anos1a (anosmin 1a): implicated via orthology, IEA based on kal-1 (Cel)
- anos1b (anosmin 1b): implicated via orthology, IEA based on kal-1 (Cel)
- fgfr1a (fibroblast growth factor receptor 1a): implicated via orthology, IEA based on FGFR1 (Hsa)
- fgfr1b (fibroblast growth factor receptor 1b): implicated via orthology, IEA based on FGFR1 (Hsa)
- nsmfa (NMDA receptor synaptonuclear signaling and neuronal migration factor a): implicated via orthology, IEA based on Nsmf (Mmu)
- nsmfb (NMDA receptor synaptonuclear signaling and neuronal migration factor b): implicated via orthology, IEA based on Nsmf (Mmu)
- sox10 (SRY-box transcription factor 10): implicated via orthology, IEA based on SOX10 (Hsa), Sox10 (Mmu)
- wdr11 (WD repeat domain 11): implicated via orthology, IEA based on Wdr11 (Mmu)

Further genes annotated to more specific terms (2):
- prok2 (prokineticin 2)
- prokr1b (prokineticin receptor 1b)

Identifier: DOID:3614
Synonyms: anosmic hypogonadism; anosmic hypogonadisms; anosmic idiopathic hypogonadotropic hypogonadism; De Morsier-Kallman's syndrome; dysplasia olfactogenitalis of De Morsier; familial hypogonadism with anosmia
Parent terms: is a hypogonadotropic hypogonadism; is a syndrome; is a genetic disease; is a 46, XY Disorders of Sex Development
Child terms with annotated genes: hypogonadotropic hypogonadism 4 with or without anosmia (1); hypogonadotropic hypogonadism 2 with or without anosmia (2); hypogonadotropic hypogonadism 3 with or without anosmia (1); hypogonadotropic hypogonadism 1 with or without anosmia (2)
